Organism: Homo sapiens
Source: miEAA, NPInter mature

microRNAs (82):
hsa-miR-103a-2-5p, hsa-miR-106a-3p, hsa-miR-106b-3p, hsa-miR-129-5p, hsa-miR-1298-5p, hsa-miR-133b, hsa-miR-142-3p, hsa-miR-143-3p, hsa-miR-144-3p, hsa-miR-149-3p, hsa-miR-155-3p, hsa-miR-186-3p, hsa-miR-187-3p, hsa-miR-188-3p, hsa-miR-18a-3p, hsa-miR-18b-5p, hsa-miR-20b-3p, hsa-miR-21-3p, hsa-miR-216a-3p, hsa-miR-217-5p, hsa-miR-219a-5p, hsa-miR-224-5p, hsa-miR-25-3p, hsa-miR-29b-2-5p, hsa-miR-300,
hsa-miR-301a-3p, hsa-miR-301b-3p, hsa-miR-320b, hsa-miR-320c, hsa-miR-320d, hsa-miR-329-3p, hsa-miR-33a-3p, hsa-miR-33b-3p, hsa-miR-340-5p, hsa-miR-346, hsa-miR-34a-3p, hsa-miR-34c-5p, hsa-miR-362-5p, hsa-miR-363-5p, hsa-miR-365a-3p, hsa-miR-365b-3p, hsa-miR-3666, hsa-miR-367-3p, hsa-miR-3681-3p, hsa-miR-374c-5p, hsa-miR-376c-3p, hsa-miR-378c, hsa-miR-379-3p, hsa-miR-381-3p, hsa-miR-382-5p,
hsa-miR-409-5p, hsa-miR-424-5p, hsa-miR-4429, hsa-miR-4458, hsa-miR-449a, hsa-miR-449b-3p, hsa-miR-4500, hsa-miR-452-3p, hsa-miR-4644, hsa-miR-4676-3p, hsa-miR-4735-5p, hsa-miR-4770, hsa-miR-493-5p, hsa-miR-495-3p, hsa-miR-501-3p, hsa-miR-502-5p, hsa-miR-519d-3p, hsa-miR-526b-3p, hsa-miR-543, hsa-miR-5590-3p, hsa-miR-5688, hsa-miR-582-3p, hsa-miR-590-3p, hsa-miR-6088, hsa-miR-655-3p,
hsa-miR-7-2-3p, hsa-miR-758-3p, hsa-miR-892c-3p, hsa-miR-9-5p, hsa-miR-92a-1-5p, hsa-miR-92b-3p, hsa-miR-93-3p

microRNA set: NONHSAG003372
